MAP4K3 (mitogen-activated protein kinase kinase kinase kinase 3)
Homo sapiens, KEA3, prePPI library

Content: binding partners predicted by PrePPI

Interacting proteins (484):
AAK1, ABI1, ABI2, ABL1, ABL2, ACAP2, ACVR1, ACVR1C, ACVR2A, AHI1, AIDA, AKT1, AKT2, AKT3, ALK, AMHR2, ANKAR, ANKIB1, ANKMY2, ANKRD10, ANKRD13C, ANKRD17, ANKRD28, ANKRD49, ANKRD50,
APC, APP, ARAF, ARHGEF12, ARHGEF6, ARRB2, ATM, ATP1B1, AURKA, AURKC, AXIN1, BARD1, BIN1, BMPR1A, BMPR1B, BMPR2, BMX, BRAF, BRCA1, BRSK2, BTK, BUB1, CAMK1, CAMK2A, CAMK2B,
CAMK2D, CAMK2G, CAMKK1, CAMKK2, CAPN7, CASK, CASP3, CCNA2, CCNB1, CCND1, CCND3, CCNG1, CCNT2, CCNYL1, CD2AP, CDC42BPA, CDC42BPB, CDC42BPG, CDK1, CDK11A, CDK11B, CDK13, CDK14, CDK15, CDK17,
CDK18, CDK2, CDK5, CDK5R1, CDK7, CDK8, CDK9, CDKL3, CHEK1, CHUK, CILK1, CIT, CLK1, CLK2, CLK3, CLK4, CNOT4, COPS5, CRK, CRKL, CSK, CSNK1A1, CSNK1A1L, CSNK1D, CSNK1E,
CSNK1G1, CSNK1G2, CSNK1G3, CSNK2A1, CSNK2A2, CSNK2A3, CTNNB1, CTR9, CTTN, CUL1, CUL3, DAPK1, DAPK2, DAPK3, DBNL, DCLK1, DDR1, DDR2, DENND1B, DHX9, DOCK2, DSTYK, DUSP10, DUSP9, DYNC2LI1,
DYRK1A, DYRK1B, DYRK2, EGFR, EIF2AK3, EIF2AK4, ELAVL1, EP300, EPHA10, EPHA3, EPHA4, ERBB2, ERBB3, ERN1, ERN2, ESYT2, EZR, FEM1B, FEM1C, FER, FGD4, FGFR1, FGFR2, FGFR3, FGFR4,
FOXO1, FRK, FRS2, FYN, GABPB1, GNAI2, GOLGA4, GRB2, GRK2, GRK4, GRK5, GRK6, GSK3A, GSK3B, HACD3, HACE1, HCLS1, HDAC1, HDAC3, HECTD1, HIPK1, HIPK2, HIPK3, HSP90AA1, HSP90AB1,
HSPA4, IBTK, IGF1R, IKBKB, ILK, INSR, IRAK1, IRAK4, ITCH, ITK, ITSN1, ITSN2, JAK1, JAK2, JAK3, KALRN, KIDINS220, KIN, KIT, KRCC1, KSR1, KSR2, LARP4, LATS1, LATS2,
LCP2, LIMK1, LIMK2, LMTK1, LMTK2, LRRK2, LTK, LYN, MADD, MAP2K1, MAP2K2, MAP2K3, MAP2K4, MAP2K5, MAP2K6, MAP2K7, MAP3K1, MAP3K10, MAP3K11, MAP3K12, MAP3K13, MAP3K2, MAP3K20, MAP3K21, MAP3K3,
MAP3K4, MAP3K5, MAP3K6, MAP3K7, MAP3K8, MAP3K9, MAP4K1, MAP4K2, MAP4K3, MAP4K4, MAP4K5, MAPK1, MAPK10, MAPK11, MAPK14, MAPK15, MAPK3, MAPK6, MAPK8, MAPK8IP1, MAPK8IP2, MAPK8IP3, MAPK9, MAPKAPK2, MAPKAPK3,
MAPKAPK5, MARK1, MARK2, MARK3, MARK4, MAST1, MAST2, MAST3, MAST4, MASTL, MATK, MDM2, MELK, MEN1, MINK1, MKNK2, MOK, MSN, MYLK, MYLK2, MYO3B, NCK1, NCK2, NCOR1, NEDD4,
NEK11, NEK2, NEK3, NEK4, NEK7, NEK9, NFKB1, NLK, NPR1, NRBP1, NRBP2, NRK, NTRK1, NUAK1, NUAK2, NUDT12, OXSR1, PAK1, PAK2, PAK3, PAK4, PAK6, PAN3, PARP1, PCBP1,
PDCD4, PDGFRA, PDGFRB, PDPK1, PEX13, PHKG2, PIK3CA, PIK3CB, PIK3R1, PIK3R4, PKMYT1, PKN1, PKN2, PKN3, PLK1, PLK2, PPM1A, PPM1B, PPP1R12A, PPP1R16A, PPP1R2, PPP2CA, PRKAA1, PRKAA2, PRKACA,
PRKACB, PRKACG, PRKAR2A, PRKAR2B, PRKCA, PRKCB, PRKCD, PRKCE, PRKCH, PRKCI, PRKCQ, PRKCZ, PRKD1, PRKD2, PRKD3, PRKG1, PRKY, PRP4K, PSMD10, PTBP2, PTK2, PTK2B, PTK6, PTK7, PTPN11,
PXK, RAD21, RAD23B, RAF1, RAPGEF2, RASA1, RB1, RB1CC1, RBL1, RBL2, REPS1, RET, RHOA, RICTOR, RIPK1, RIPK2, ROCK1, ROCK2, ROR1, ROR2, RPS6KA1, RPS6KA2, RPS6KA3, RPS6KA5, RPS6KA6,
RPS6KB1, RPS6KB2, RPS6KC1, RYK, SBK2, SCYL1, SCYL2, SFN, SFPQ, SGK1, SGK2, SGK3, SH2D3A, SH2D3C, SH3GL1, SH3GL2, SH3GLB2, SH3RF1, SHC1, SIK1, SIK2, SIK3, SIRT1, SLK, SMAD1,
SMAD3, SMAD4, SMC3, SMNDC1, SMURF1, SNRK, SORBS1, SORBS3, SPEG, SPRED2, SPRED3, SQSTM1, SRC, SRPK1, SRPK2, STAC, STAM, STAM2, STAT1, STAT3, STK11, STK17A, STK17B, STK24, STK25,
STK26, STK3, STK32B, STK38, STK38L, STK4, STRADB, SUMO1, SYK, TAOK1, TAOK2, TAOK3, TASOR2, TBCK, TBK1, TDRD3, TEC, TERF2, TEX14, TGFBR1, TGFBR2, TLK1, TLK2, TLR3, TNIK,
TNKS, TRAF2, TRAF4, TRAF6, TRIB1, TRIB3, TRIM28, TRIO, TTBK2, TXK, UBASH3B, UBR2, UBR5, ULK2, VAV1, VAV3, VCP, VRK1, VRK2, VRK3, WASHC2A, WASL, WDR20, WNK3, WWP1,
XIAP, YES1, YWHAB, YWHAE, YWHAG, YWHAH, YWHAQ, YWHAZ, ZDHHC17
